Gene set: cervical neoplasm; papillomavirus infections; uterine cervical neoplasms
Species: Homo sapiens
Database: Harmonizome dataset GAD Gene-Disease Associations
Description: disease cluster belonging to disease group cancer (Genetic Association Database)
Set type: disease
Association: gene-disease associations curated from genetic association studies
Measurement: genetic association by data aggregation from genome-wide association and other genetic association studies

Genes (13):
- TNF (tumor necrosis factor)
- EGFR (epidermal growth factor receptor)
- HLA-B (major histocompatibility complex, class I, B)
- GSTP1 (glutathione S-transferase pi 1)
- NQO1 (NAD(P)H quinone dehydrogenase 1)
- HLA-DRB1 (major histocompatibility complex, class II, DR beta 1)
- HLA-DQB1 (major histocompatibility complex, class II, DQ beta 1)
- MDM2 (MDM2 proto-oncogene)
- GSTT1 (glutathione S-transferase theta 1)
- IL10 (interleukin 10)
- CYP1A1 (cytochrome P450 family 1 subfamily A member 1)
- GSTM1 (glutathione S-transferase mu 1)
- TP53 (tumor protein p53)
